# GOMF_L_ASCORBIC_ACID_BINDING

Organism: Mus musculus
Source: MSigDB 2026.2.Mm, GO molecular function

L-ascorbic acid binding

Members (17):
P4htm Egln1 P4ha2 Ogfod2 P3h3 Egln2 Plod2 P3h2 Plod1 Phyh Egln3 Plod3 Ogfod1 Ogfod3 P3h1 P4ha3 P4ha1

Exact source: GO:0031418
